Organism: Sus scrofa
Source: Gene Ontology annotations
Aspect: biological process
Evidence codes: IEA electronic annotation

Genes annotated directly: involved in, IEA (7):
ATRAID, GDPD2, GREM1, MN1, NELL1, PLXNB1, SFRP1

GO term: negative regulation of osteoblast proliferation
Any process that stops, prevents or reduces the rate or extent of osteoblast proliferation.
Identifier: GO:0033689
Synonyms: down regulation of osteoblast proliferation; down-regulation of osteoblast proliferation; downregulation of osteoblast proliferation
Parent terms: is a negative regulation of cell population proliferation; is a regulation of osteoblast proliferation
Regulates: negatively regulates osteoblast proliferation
